ZNF138 (zinc finger protein 138)
Homo sapiens, ChEA3 tissue library, lymphatic

Content: genes co-expressed with the factor in samples of this tissue

Co-expressed genes (300):
DDX55, NUP42, PMS2P3, ZNF195, RP11-75L1.2, DNAJC2, ZNF107, NDUFAF7, MTRF1, ZCCHC8, TTC41P, CLEC2D, AC024937.6, TRAF5, EML6, ESCO1, ACTG1P17, TMEM243, GS1-124K5.2, PRR3, INTS6L, PACC1, MRE11, ZNF354A, CNR1,
ZNF253, SFSWAP, ZNF84, BNIP3P6, ZNF789, DZIP3, KRIT1, LA16C-13E4.3, KNTC1, RP11-483E23.2, FAM186B, KCNAB3, ZNF7, ZNF700, TMSB4XP8, THOC1, GTSF1, PMS2CL, TUBBP9, ANKRD49, BNIP3P2, ATP2B1, SETDB2, ATG12, GOLM2P1,
CTXN3, PPWD1, PGBD2, C8orf44, OMA1, CNTRL, IQCB1, CERS5, NEMF, RP11-179H18.5, CENPC, ZNF418, BNIP3P4, ZNF585A, ABCA11P, PPP1R3A, SCAF11, KLHL14, DBF4, PRORSD1P, ZNF480, PPP4R3B, RP11-488L18.4, ZFP62, SIGLEC15,
ZNF37BP, PDE7A, ZNF12, MSH5, MCOLN2, LL22NC03-24A12.9, KRR1, CLNK, EXOG, WBP2NL, ZNF660, KDM2B, POC5, RP11-5P22.1, MAGEA9B, OSBPL3, WDR33, POLR2J4, TTC14, OR2B6, ZMAT1, SMC6, RP11-141C7.3, THUMPD2, CEP295,
CD70, GOLGA6L22, PNISR, RINT1, ATP6V1E2, TMEM116, GSAP, ZNF33A, BTN2A2, ZNF100, HLA-DQA1, UBE4A, PPIP5K2, PPHLN1, SPG11, NGLY1, CFAP68, RCSD1, OFD1, ZNF726, ZNF224, RESF1, HLA-DRB4, CEP290, FDXACB1,
RP11-583F2.6, PPIL3, VN1R9P, EED, SLX4IP, ZNF737, MANSC4, RP9, SUPT7L, SLC12A3, PRPF3, ZNF655, SP140L, PRPF39, LIAS, NOL4, ARL17B, MTMR4, ZNF763, PRPF38B, MITD1, TEX35, TNFAIP8, ZNF117, RAD51B,
ERCC5, CCNT2, PRKD3, RP1-228P16.1, HSD17B7P2, ANAPC7, RBM25, ZSCAN30, ZNF800, NAA25, PPM1K, GIN1, ZNF594, ZNF827, ZNF671, PARP15, LCE1B, DMTF1, HMGB1P3, FAM133B, TCERG1, THOC2, CCDC66, DUS4L, CDKL3,
TRMT13, STRBP, DGKB, LPIN1, ZNF678, CENATAC, TRA2B, ZGRF1, TMPRSS13, KCNMB3, SAXO6, ZNF708, GEN1, MTMR1, HLA-DOB, C11orf65, GPALPP1, CEP57, TMEM154, CEPT1, AFF3, PMEL, ZNF66, GBA1LP, PRORP,
ZSCAN9, AIM2, RP11-313P13.4, SMN2, BNIP3P7, SPATC1, GPATCH11, PLEKHG7, GOLGA8A, ANKRD12, ZNF786, FBXW7, DYNLT2, TMBIM7P, C21orf58, FAM76B, BLNK, ZNF317, PPP4R3A, LIMD2, OSGEP, ATF7IP2, SP100, FAM13B, HPS4,
ZBED8L, ZNF207, ZNF527, IRAK4, KDM4C, CARF, ZNF266, C2CD5, MAPDA, RP11-12A2.1, YES1P1, ZNF860, C17orf75, CWC25, NHLRC3, TUT4, GTSF1L, AC006978.6, XPO1, ZNF226, ALG6, ABI1, HINFP, LDHAL6CP, CLK4,
MTHFSD, ZNF682, KCND1, TAF7, SLC2A11, ZMIZ2, NCOA3, ZNF26, ZNF184, SEPTIN7, FBXO43, ICE2, RPL31P3, MED7, RSRC2, TRIM38, FCRL5, VOPP1, MSANTD2, PHIP, ZNF396, DCAF17, RNF216P1, ZNF776, CTC-281F24.3,
MTCP1, SRSF10, NKTR, ZNF493, WDR91, DCANP1, SPDYE16, CEP135, RBM6, SAMD9L, CLHC1, XRCC2, METTL3, FAM120C, GPR18, RP11-367J7.4, ZNF706, CCT6A3P, ERMN, L2HGDH, ABHD18, ARID4B, RCOR3, ZSCAN25, NUDT1
